# angiogenesis

Organism: Homo sapiens
Source: Harmonizome dataset GeneRIF Biological Term Annotations
Set type: biological term
Association: gene-biological term associations from literature-supported statements describing functions of genes
Measurement: association by literature curation

Blood vessel formation when new vessels emerge from the proliferation of pre-existing blood vessels. (Gene Ontology, GO_0001525)

Genes (963):
FBLN1, SEMA3D, CASP8, MMP9, STAB1, PDGFA, HIPK2, PRKCB, SHROOM2, MIR126, TK1, BIRC5, PCOLCE, VEGFC, NAMPT, ITGB5, WNT5A, PIK3CG, FOXP3, DPP4, IL1A, SEMA3G, HDAC3, SPP1, RPL29,
LTB4R2, CDH13, TACR1, PTX3, FSCN1, MMP15, COL4A1, FPR1, APOE, TNFRSF1B, COL4A2, PRKAA2, LARP6, REM2, NFKB1, PPP2CA, RAB5A, CDKN1A, MYH9, EPOR, ACKR3, SSTR2, NME2, RCAN1, CLOCK,
MIR1246, NFATC1, ALKBH3, CSNK2A1, FURIN, SDCBP, DIRAS3, SRF, NOS3, CCK, POLR1H, HSPB6, CRIM1, CTSB, UQCRB, CCM2, MTA1, HDAC4, MIR27A, SALL1, ANTXR1, PTGER3, CXCL10, AGO1, PPARGC1B,
PLA2G3, TMSB4X, LATS1, TMEM204, ID1, FLT1, MIR146A, LATS2, TGFB1, EPCAM, MAPK14, MMP12, NOX4, CLDN10, HRH1, IGFBP7, EGLN3, HGF, ERBB2, BRF1, MMP2, KLF4, CLEC14A, IL18, GHRL,
RETNLB, CXCL12, NDP, KRT17, NFATC2, SIRT6, ITGA5, S100A13, AGO2, ALOX15, PGF, ANGPTL3, MIR519C, PLG, CHUK, TGFBR1, CAMP, HDAC5, CCL2, HTR1B, FGF16, GRK4, MET, CXCR1, STIM1,
MMP14, STAT3, IL33, IL20, EBAG9, MIR141, RAP1B, CBL, ANGPTL4, SVBP, ADM2, NET1, NUCLEOLIN, ERN1, GAB2, SERPINH1, MYC, ANGPT2, CDH11, TGFBI, NR4A1, ISL1, RAC3, SPRY1, IGF2BP3,
GHR, MTDH, MIR217, FGF8, MTOR, MEF2A, FSTL3, PTTG1, KRIT1, MAPK7, KITLG, FOSL1, IL1B, NOX1, IGFBP6, CEACAM1, KRT18, JAM3, RUNX2, S1PR3, IBSP, MIR122, S100A4, EPHB4, SPARC,
ITGB3, PTEN, CRYAB, IDH1, PTGIR, GLCE, FERMT3, NRP1, NAXE, ZC3H12A, ARHGAP24, FAS, LAMA3, SFRP2, PRKCD, EDN1, TTR, NEU1, CDC42EP2, FST, PIK3CA, PDCL3, CDH1, ACTA2, MME,
CCL23, PRKAA1, NDRG1, P2RY1, F3, SCG2, NDRG4, FKBP4, ZNF24, TLR2, TLR9, IFI27, ADORA2B, SULF2, ANXA1, MIR195, BCL2L1, TFPI2, ELK3, ARF6, HSP90AB1, LRP5, RAC1, SERPINF1, NOS2,
PF4, RLN1, DDAH1, PAX2, SOCS1, CDH5, CREB1, PTK7, S100A10, SLC8A1, TNFRSF25, DKK4, ENAH, ITGA4, FGF2, F11R, JAK2, BMP7, ADAMTS4, DKK2, PCNA, WNT1, TBXA2R, GC, TP53,
PKD1, PI4K2A, MMRN2, PTGER4, MIR203A, RHOB, PLA2G10, LOC402192, ACE, STK11, ST2, PDGFB, NRG1, VIM, MGP, APP, CSF1, OSM, CXCL8, MIR15A, PTK2B, MMP10, SAA1, PCNT, ING4,
MAPK9, CTNNB1, GIT1, SHC1, ITGAV, WARS1, CDK1, DAPK1, SERPIND1, MGAT5, CTSL, NT5E, PIK3R2, SLC39A4, PARK7, AGER, PAPSS1, THBS1, ANGPT4, IGF1R, CX3CL1, CPEB1, DDR2, CGB3, MSI1,
LEP, NME1, COL18A1, IGF2, MIR503, TEK, MIR199A2, VTN, PDGFC, PLAT, HOXB7, PDCD6, ADAM28, CXCR2, CTSS, CD74, LAMA4, NGF, CXCL14, ITGB1, MSR1, GJB1, CDK5, SLC2A1, PAEP,
RAD50, PKM, FASLG, NTS, HYAL1, MIR10B, P2RX7, LCN2, TRPC6, PTN, GSTM1, CFL1, MEF2C, CLU, TNFSF10, RRM2, MMP1, RELA, SDC4, ITGA2, TIMP1, PLA2G2A, CCDC88A, ANXA2, ITGB4,
HDGF, ST8SIA1, PLA2G6, MAPK3, ACVRL1, MIR15B, UNC5B, MMP3, EPAS1, ADGRG6, TRAF6, MAPK1, NOTCH1, FOXD3, CD40, IL1R1, PLXND1, CHRDL1, GAS6, TRPS1, SND1, GAB1, ADGRB2, S100A1, IGF1,
SENP1, PDK2, CXCR4, ID3, KLF2, HSPB1, HSP90AA2P, DNM2, CFH, GDF5, IL25, CCL7, GH1, ZNF580, TACSTD2, MIR31, H2AX, GRP, BRMS1, GSTT1, CTSV, GAL, PXN, HIPK1, CDC42,
ACVR1B, UBA3, RHOA, STAT5B, CSF3, TYMP, PPP3CA, L1CAM, KIT, PDCD4, MIR29B1, VASH1, EIF5A2, MIR23B, MIR9-1, PCDH10, MIR491, BCL2, EWSR1, RAP1A, ADORA3, MIR376B, LRRC4, HMGB1, BMP4,
CITED2, CRIP2, SEMA3E, RB1, TGM2, NFE2L2, LRP1, BMP6, RPSA, CYTH2, GPER1, KLK5, TLR3, HOXD3, ACHE, TIMP2, MMP8, ARRB1, MIR378A, PFKFB3, MIR101-1, PLCG1, IL10, MIR199A1, MIR29A,
EGR1, EDNRB, FMNL3, SYK, TERT, VCAM1, LAMB2, ETS1, TFF3, F2R, XIAP, ADAMTS1, CLTC, MIR200C, CDCA5, MAP3K6, MIR98, MIR93, ATP5IF1, EIF4E, PRKX, ALDH2, TM4SF5, FBLN5, HSPA5,
HDC, CCL14, TAC4, GCG, BTG1, MIR125B1, HOXA3, TWIST1, SFRP4, UHRF1, ARHGAP22, GAPDH, LAMC1, SLC2A3, MKI67, ASAP1, CHI3L1, HMOX1, PROK2, SCUBE3, CCN1, CD151, CHRNA1, SPTBN1, CD40LG,
CD44, USP28, IL17A, CTTN, STIP1, BRCC3, SEMA3A, PTP4A3, MIR155, PRCP, ALOX12, TSC2, FABP4, HIF1A, SOD1, COL4A6, MUC4, PTGER2, AR, PTPN14, SYNJ2BP, GDF6, ANGPT1, IL17RD, SNAI2,
LPAR1, MIR494, GLO1, LYVE1, GABPB1, GIPC1, TXN, TNFSF11, IL4, CCL3, ADAM17, KDM7A, NODAL, ADAMTS8, VKORC1, DUSP1, SPHK1, FPR2, HOXB13, SEMA6A, NRP2, LEPR, F12, PTPRB, ELAVL1,
CD34, ITGA1, FOS, VEGFD, INS, MXRA8, IQSEC1, CALCA, CCN6, CAPN6, SERPINE1, CXCL1, SMPD3, HHEX, BMPER, GATA2, PDE4A, CD55, EPO, MUC1, SOCS5, TUSC2, CSF2, BDKRB2, FMOD,
MIR329-1, EFNA1, FGFR1, BMP2, NTN1, PLVAP, BSG, AHR, ESR1, SLC9A1, ARTN, HOXB3, NES, GDF15, FGFR3, PGR, SMAD3, NR3C1, YARS1, IFNAR1, CCL21, MIR214, KLF8, APOA1, PDLIM7,
CYP4Z1, PIWIL1, PLXNA1, IGFBP5, WT1, CDK6, MIR26A1, TP53BP1, CCL5, CMKLR1, MIR16-1, HSP90AA1, CD82, DEFA1, CIP2A, CAPN2, SST, MIR17HG, NRAS, STAT1, JUN, TFCP2, ADAMTS2, ITGA6, AFP,
XAGE1B, RRAS, TXNRD1, EGFR, TNC, HTRA1, TIMP3, MIR190A, NTRK1, CELA1, BDKRB1, PSME3, GRPR, AGT, RARRES2, GNA13, GLI3, NDRG2, SLC2A4, CDH17, ANPEP, HNRNPK, RUNX3, RCAN2, EIF3E,
LGALS3BP, BDNF, HSPG2, LMO2, ABCC4, ESM1, SDC1, NUS1, SRPX2, TSLP, LIMK1, SOX17, ABCG2, MCAM, ADGRB3, DMP1, GDF2, EFNB2, IL27RA, CCL11, CALR, ENG, VEGFB, APLNR, SRC,
GPR4, HRG, MIR150, MFGE8, PTGS2, LGALS1, KDR, TFAM, FZD4, FLNA, TNFSF15, PPARA, HBEGF, CYP2C9, PTPN23, HPSE, MERTK, SEMA5A, IGFBP3, SMAD4, MMP13, PLD2, MIR17, LOXL2, MIR21,
SEMA4D, AQP1, GRN, CDK2AP1, WNT7B, MDK, DKK1, RGCC, SEMA6D, RHOC, KLK3, HSPA9, ADAMTS9, CBX4, TLR5, IL15, EPHA2, TNFAIP6, HHIP, SHH, SEPTIN9, FOXM1, CCN2, PPARGC1A, TNFAIP3,
HOXB9, PROK1, BRF2, ADGRB1, LOXL4, EZH2, ERO1A, APLN, MIR221, CLDN1, IL2, NRCAM, PECAM1, KLK14, HTR4, AFDN, THBS2, GLI1, PLXNA4, FBXW7, ITGB8, EPHB2, MIR497, ROCK2, LGALS3,
PTHLH, MMP7, PROM1, FGD5, MTF1, NR5A1, MAP3K7, ST3GAL5, F2RL1, RMDN3, PDCD10, MAGED1, RPS6KB1, TEAD4, KRAS, AIF1, ADAM33, PIN1, HDAC9, ECM1, SCAF1, F2, CD163, CYBB, FOXC2,
AHSA1, LTO1, PDZK1, OLR1, CD302, AMOT, LIMA1, ADIPOQ, PLAUR, DLL4, MDM2, FGF21, LRP6, DCP2, APEX1, CX3CR1, MIR20A, RBMS3, EGR3, FLT4, CRP, PRKD1, TNNI2, ANG, DAO,
RAB7A, ITGB1BP1, ERG, FOLH1, KLHL20, VCL, ZEB1, BMI1, SARAF, RAF1, INSL3, MIR1908, FGFR2, MAPK8, HRAS, RECK, PRKACA, CNMD, NR1H2, SKI, TBX1, ADGRA2, FGL2, SUFU, TNF,
FASN, FN1, GREM1, ING1, AGTR1, PPARD, EPHA3, PAIP2, MMP11, ADGRL4, NKX2-8, MIR106B, PRDX1, TBXAS1, PLA2G4A, EPHA1, LAMTOR5, CTBP1, MIR424, ATP2B4, NOTCH4, MIR218-1, JAG1, POSTN, PRKD2,
TNFRSF11B, ETS2, CTSD, MMP26, AKT1, MAP3K14, MIF, CCKBR, PDGFRA, SEMA3F, FOXO1, MIR18A, LPA, ICAM1, PPIAL4E, MIR200B, ROCK1, C1QTNF6, SERPINB5, IGFBP4, IL6, BRAF, CD248, BGN, IFNG,
TBK1, EGLN1, TAF6, EFEMP1, CCND1, ARL6IP5, MAP2K3, FGF1, SERPINA4, DEFA3, PLD1, ADAMTS13, HMGA1, CAV1, ENPP2, VWF, F7, LAMB1, AGGF1, MIR27B, TLR6, EDNRA, ESRRA, ADM, MIR210,
IGFBP2, GALR2, PRKCG, GSK3B, MEF2B, PRKCA, AGTR2, SERPINA12, CXCL17, STC1, APOB, ILK, PDE2A, CCL28, KLK1, PIM3, NTRK2, ADAM10, NF2, TAC1, MEF2D, FUT3, VHL, FUT1, HDAC7,
PLAU, CD36, FGF7, DCN, PTK2, KCNK5, PIGF, NRG2, CCN3, NFAT5, CREBBP, VASH2, PDGFRB, VEGFA, SLIT3, FOXO3, NPPB, ETV6, FUT2, IL3, PPP1R16B, CLIC4, PPARG, NUDT16, RACK1,
PLXDC2, SP1, ROBO4, PCGF2, CYBA, S1PR1, TXNIP, PHB1, NR1H3, DLL1, HIF3A, SIRT1, KLF6
